Felodipine Metabolism Pathway
Homo sapiens, SMPDB, Enrichment Map gene sets

Identifier: SMP0000619

Genes (3):
CACNA1C CACNA2D2 CACNB1
